photosystem
Homo sapiens, Harmonizome dataset COMPARTMENTS Text-mining Protein Localization Evidence Scores

A complex located in a photosynthetic membrane that consists of a photoreaction center associated with accessory pigments and electron carriers. Examples of this component are found in Arabidopsis thaliana and in photosynthetic bacterial and archaeal species. (Gene Ontology, GO_0009521)

Set type: cellular component
Association: protein-cellular component associations from automated text-mining of biomedical literature
Measurement: association by text-mining

Genes (283):
ARPP21, BFSP2, SPX, CYP26A1, SH3TC2, SAMHD1, GPR152, DECR1, YME1L1, FDXR, SOD2, CAT, MGAM, SMAD4, FES, TSPO, CPA1, BPHL, GSR, LGALS3BP, CPA2, PCK2, PCK1, CLEC3A, CLEC2B,
CLEC10A, TXN, MED4, PLOD1, NME1-NME2, UNK, NME2, MDH1, MDH2, NOL9, EFS, BLID, FBP1, ITGA2, SNRNP40, PPOX, ATP5PO, DNAH8, F2, RUNX1T1, YJU2B, SRI, PSCA, PC, GLUL,
CELA2A, CDSN, PERP, TRO, KRT86, HTRA1, DNPH1, HPD, DHX9, PAF1, GMPPB, HAO1, HAO2, TP53INP1, PPP1R14A, PDSS1, WBP1L, TAS1R1, ANGPTL6, AIP, MANEAL, ALDH18A1, CRYZ, CLPP, GAPDH,
PTGDR, PXT1, PSD4, AURKAIP1, CACNB4, UQCRFS1, TGM1, RABGGTB, BLVRB, NPDC1, FDX1, XPNPEP1, INF2, CAPNS1, ZBTB48, FECH, CARS2, NETO2, ATP12A, ATP4A, PSD3, LRRC25, RHO, COQ6, ALB,
TNFRSF11A, AVPR2, CFH, HSPD1, TSKU, PPCS, POGK, TAB1, CDIP1, GUSB, MCM8, MON1A, FDPS, NFU1, HSPA4, OR2AG1, CELSR3, DHRS2, PRRC2A, PSG1, NOC2L, CMAS, PPP1R8, SRA1, NCR3,
TKT, GPANK1, SCNN1A, ACKR5, MN1, SLC25A3, CAMTA1, CARS1, SPMAP2, SPTA1, CLPB, ME1, ATP5PF, ADAMTS2, GLDC, EIF5A, C3orf18, TCEA2, RPS19, CTU1, GNAL, CCDC62, CLCN2, RPL22, COG8,
PRSS30P, PRDX5, MIDN, PGP, PATZ1, ADRA1D, RNF19B, SCNN1B, ARHGEF19, KCNK1, TYRL, NDUFA13, ME3, FPGT, ASL, C1orf167, APC2, NADK, STOM, LAP3, STK16, TPI1, FLT1, PLA2G1B, PRAC1,
LPO, IGHG1, TBX15, MSRA, LYZ, RHOA, PLCE1, LRP10, PDCL2, MB, FCGR3B, KMT2A, PNKD, CALM3, CALM1, CALM2, LRRC4C, ME2, CGA, PGAP3, ATP6V1A, CHL1, PER2, ZBTB17, SIX2,
PRKACB, SPIN3, CDIPT, PGK1, MESD, NME3, METTL13, PAPSS1, IFITM1, ZNF197, GSX1, DDX5, TRIM37, CA2, UBE2D4, FBP2, NME4, THOP1, GPX5, CYP4B1, GFM2, CLPS, ID1, MYB, SHMT1,
TALDO1, LRP5, CEP63, NPEPPS, CNTN3, NQO2, UBE2E1, SSR2, NAA30, NOD2, CXXC5, NPB, GGCX, PSPH, DGAT2L6, USP4, HIVEP3, SAR1B, HACD3, AK3, PPAN, BCAT1, ACP1, LAG3, STT3A,
SDHAF2, CA1, ATP5F1E, LHFPL5, EP400, CASP7, REL, FLNB, AKTIP, ROS1, LRP4, PIGY, PPIA, CPLX1, UBE2T, SMS, HSPB8, HMBS, NT5C1A, PARVA, PRDX6, ECI1, RPS14, TRIM10, GSTA3,
GSTA2, GSTA4, PRODH, GSTA1, EPGN, TRIM26, ALDOC, BMPR2
